Organism: Homo sapiens
Source: Harmonizome dataset GeneSigDB Published Gene Signatures
Set type: PubMedID
Association: gene-PubMedID associations by PubMedID of publication reporting gene signature
Measurement: association by data aggregation

Genes (818):
AADAC, AAMP, AARS1, AARSD1, AATF, ABCA2, ABCA6, ABCF2, ABHD6, ACKR3, ACLY, ACP1, ACSL3, ACSL5, ACTR3B, ADH1A, ADH1B, ADH6, ADIPOR2, ADIRF, ADISSP, ADSL, AFM, AFP, AGBL5,
AGFG1, AGPAT5, AGPS, AHCY, AIRIM, AK4, ALAS1, ALDH18A1, ALDH2, ALDH3A2, AMD1, AMOTL2, ANGEL1, ANXA10, ANXA4, AOX1, AP1G2, AP2B1, APBB3, APCS, APEX1, APOC4, APRT, AQP9, AR,
ARFGEF1, ARID3A, ARL6IP5, ARMC9, ASPA, ASPM, ATIC, ATN1, ATP10A, ATP2B1, ATP5MC2, ATP6AP1, ATP6V1H, AURKA, AURKB, B2M, B9D1, BCCIP, BCL6, BFAR, BHLHE40, BIRC5, BLCAP, BLMH, BLNK,
BLOC1S1, BOP1, BORA, BRCA2, BSCL2, BSG, BUB1, BUB1B, BUB3, BYSL, BZW2, C1QBP, C1QTNF3, C1R, C1S, C7, C8A, C8orf33, CAD, CALU, CAMK1D, CANX, CAPN2, CAPRIN1, CASP4,
CAT, CBX3, CCDC47, CCDC88A, CCNA2, CCNB1, CCNB1IP1, CCNB2, CCNE1, CCNF, CCT2, CCT3, CCT4, CCT5, CCT6A, CCT7, CD164, CD59, CD5L, CD81, CDC20, CDC25A, CDC25C, CDC27, CDC42EP3,
CDC6, CDCA4, CDCA8, CDK1, CDK4, CDKAL1, CDKN3, CDT1, CENPA, CENPF, CENPI, CENPN, CENPQ, CEP57, CERS6, CHAF1A, CHCHD2, CHD7, CHEK1, CHEK2, CIAO1, CIAPIN1, CIZ1, CKAP5, CKLF,
CKS2, CLEC2D, CLIC1, CLNS1A, CNOT6, COG5, COIL, COL18A1, COMMD8, COPS5, COPZ2, CPNE1, CPSF6, CREB3L2, CRELD1, CSE1L, CSNK2A1, CSNK2B, CSRP2, CTSF, CTSO, CTSV, CX3CR1, CYC1, CYLD,
CYP1A1, CYP2B6, CYP2C9, CYP2E1, DAO, DAPK1, DARS1, DAZAP1, DBF4, DBP, DCN, DCP2, DDC, DDOST, DDX1, DDX10, DDX18, DDX27, DDX39A, DDX41, DDX42, DDX56, DEPDC5, DGKD, DGUOK,
DKC1, DKK3, DLGAP5, DLST, DMAC2, DNAAF5, DNAJC10, DNAJC4, DNAJC7, DNAJC9, DNASE1L3, DNMT1, DNMT3A, DOP1B, DPH5, DTL, DTYMK, DUSP9, E2F5, ECM1, ECPAS, ECT2, EEF1B2P3, EEF1D, EEF1E1,
EGR1, EIF2B4, EIF2S2, EIF3B, EIF3E, EIF3F, EIF3H, EIF3L, EIF3M, EIF4A3, EIF4B, EIF4E2, EIF5B, EMCN, ENG, ENO1, ENOPH1, ENPEP, ENTREP1, ENY2, EPCAM, EPRS1, ERGIC3, ESF1, EXOSC2,
EXOSC4, EZH2, FABP3, FAM216A, FANCA, FANCI, FARSA, FAS, FASTKD1, FASTKD4, FAT4, FBL, FBXO5, FKBP10, FKBP1B, FMO3, FMO4, FNTA, FOCAD, FRY, FXN, FXR1, GABARAPL1, GABARAPL3, GART,
GAS6, GATM, GC, GCFC2, GCN1, GCSH, GFOD1, GGCT, GHR, GIMAP5, GINS1, GINS2, GINS4, GLDC, GLUL, GLYAT, GMPR2, GNL3, GPN1, GPR171, GPS1, GPX7, GRK6, GTF2F1, GTF3C2,
GTF3C3, GTPBP4, HCP5, HDAC2, HDAC9, HDLBP, HEATR1, HGD, HIC2, HIVEP2, HJURP, HMGA1, HMGA2, HMGB2, HMGB3, HMMR, HNRNPA3, HNRNPC, HNRNPR, HOMER1, HOMER2, HPD, HS2ST1, HSD11B1, HSD17B6,
HSF1, HSP90AB1, HSPA13, HSPB6, HSPD1, HTRA1, HTRA2, HUWE1, IARS1, IGF1, IGSF1, IL1R1, IL1RAPL1, IL2RB, IL6ST, ILF2, ILF3, IMP4, IMPDH2, IPO4, IPO5, IPO7, ITGA8, ITIH5, ITM2A,
JADE2, JPT1, JPT2, KANK2, KANK3, KARS1, KCNK1, KDELR1, KDM1A, KDM2A, KHK, KIAA0040, KIAA0930, KIF11, KIF14, KIF15, KIF18A, KIF20A, KIF22, KIF23, KIF2C, KIF4A, KLHL7, KLRB1, KLRK1,
KMT5A, KNTC1, KPNA2, KPNB1, KRT19, LAMA2, LAMA3, LANCL2, LAPTM4B, LCK, LDAH, LDB2, LIG1, LIG3, LIMS2, LMOD1, LPXN, LRPPRC, LRRC1, LRRC59, LSM2, LSM4, LTA4H, LYRM4, MAD1L1,
MAD2L1, MAN1B1, MAN1C1, MAP3K14, MAP3K5, MAPKAPK5, MAPRE1, MAST4, MAZ, MCM10, MCM2, MCM3, MCM4, MCM6, MCM7, MDN1, MEAK7, MEP1A, METTL8, MFAP3L, MICU1, MIF, MIR106B, MIR939, MIS18A,
MKI67, MLST8, MMRN2, MMS19, MNAT1, MPZL1, MRE11, MRPL15, MRPS18B, MRPS27, MRPS33, MRPS7, MRS2, MRTO4, MSH2, MSH6, MTA1, MTDH, MTMR11, MUSTN1, MYBBP1A, MYCBP, MYCL, MYCN, MYL12B,
MYL6B, MYLK, MYRIP, NAE1, NAT10, NAXD, NBL1, NCAPD2, NCAPG, NCAPG2, NCBP2, NCLN, NDC1, NDC80, NEK2, NELFE, NFKBIA, NHP2, NIP7, NLE1, NME1-NME2, NME2, NOL11, NOL7, NOLC1,
NONO, NOP16, NOP56, NPM1, NPM3, NR1D2, NR2F6, NSD2, NT5DC2, NTAQ1, NTF3, NUFIP1, NUP153, NUP205, NUP210, NUP85, NUP93, NUSAP1, ODC1, ODF2, OIP5, OLA1, ORC4, OSBPL2, OXA1L,
P3H4, P4HB, P4HTM, PABPC4, PACRG, PALM2AKAP2, PAMR1, PARP1, PAXIP1, PBK, PCM1, PDCD11, PDCD4, PDE2A, PDGFRL, PDIA4, PDIA6, PDSS1, PEA15, PEBP1, PFAS, PHB1, PHB2, PHLDA1, PHYH,
PI4KAP2, PIK3C2G, PLA2G4C, PLCXD1, PLIN3, PLK1, PLTP, PLXNB2, PMS1, PNKP, PNO1, POLD1, POLR1C, POLR2D, POLR3D, POLR3E, PON1, POP7, PPA1, PPAT, PPP1CC, PQBP1, PRC1, PRDX4, PRDX6,
PREB, PRKCH, PRKDC, PRMT1, PRMT3, PRMT5, PRPF6, PSMB5, PSME2, PSMF1, PSMG1, PSPH, PTDSS1, PTK2, PTP4A3, PTPRA, PTPRB, PUDP, PUF60, PUS1, PUS7, PYGL, QARS, R3HDM1, RAB33A,
RAB4A, RABGGTB, RACK1, RAD51AP1, RAMP3, RAN, RARB, RARRES2, RASGRF1, RB1CC1, RBM12, RBM4, RBP1, RBX1, RCAN1, RCC1, RFC1, RFC2, RFC4, RFWD3, RFXANK, RIMS2, RIOK3, RNASEH2A, RNF126,
RPL10A, RPL11, RPL14, RPL15, RPL18, RPL18A, RPL19, RPL22, RPL23, RPL24, RPL28, RPL36, RPL37A, RPL4, RPL5, RPL6, RPL8, RPLP0, RPN2, RPP40, RPS14, RPS16, RPS21, RPS27L, RPS3,
RPS6, RPS6KB1, RPS9, RRAS, RRM1, RRM2, RRS1, RSL1D1, RTRAF, RUVBL1, RUVBL2, RXYLT1, SAE1, SAP130, SCRIB, SEC23IP, SEC61G, SEPTIN9, SERPING1, SF3A1, SF3B3, SFI1, SFPQ, SGCB, SGPL1,
SHB, SINHCAF, SKP2, SLC10A1, SLC25A10, SLC25A3, SLC27A5, SLC30A1, SLC35F5, SLC39A4, SLC4A4, SLC6A1, SLCO1B1, SLCO1B3, SLCO4A1, SLCO4C1, SMAD3, SMAD7, SMARCA1, SMARCA4, SMARCB1, SMARCC1, SMC2, SMC4, SNED1,
SNHG32, SNORA21, SNORA67, SNORA75, SNORD38A, SNRK, SNRNP200, SNRPB, SNRPD1, SNTB1, SNU13, SNX5, SOAT2, SPAG5, SPDL1, SPON1, SPTBN1, SPTLC2, SQLE, SRP72, SRPK1, SRSF1, SRSF2, SRSF9, SSB,
SSR3, SSRP1, ST13, ST3GAL5, STK25, STOML2, SULT1B1, SULT1C2, SUMF2, SUPT16H, SUPT3H, SUPT4H1, SVEP1, SYNPO, TAF12, TAF1D, TAF9, TASP1, TBC1D2B, TBC1D31, TBL2, TCAF1, TCEA1, TCERG1, TDP1,
TEX2, TFAP2A, TFRC, TGS1, THAP4, THG1L, THOC5, TIMCC, TIMELESS, TIMM9, TJP1, TK2, TMA16, TMEM97, TMPO, TNS2, TOMM20, TOMM34, TOMM70, TOP2A, TPD52L2, TPGS2, TPI1, TPX2, TRADD,
TRAK1, TRANK1, TRAP1, TRIM22, TRIM28, TRIP13, TRMU, TRRAP, TSC22D1, TSC22D3, TSR1, TST, TTC9, TTK, TUBG1, TUT7, TWNK, TXNL4A, U2SURP, UBA7, UBAP2, UBE2C, UBE2V1, UBXN8, UGGT2,
UGT2B4, UPK3A, UQCRB, UQCRH, UQCRQ, USP10, USP24, UTP14A, UTP18, UTP20, UTP6, VARS1, VDAC2, VEGFD, VRK1, VSTM4, VTI1B, WARS2, WASHC3, WDR12, WDR3, WDR46, WDR77, WFDC1, XPO7,
XRCC5, XRCC6, YBX1, YBX3, YEATS2, YWHAZ, ZBTB18, ZBTB20, ZC3H15, ZCCHC24, ZEB1, ZFR, ZNF207, ZNF696, ZNF862, ZNHIT3, ZSWIM8, ZWILCH

Set: 19061838-TableS7
Study: PMID:19061838
Link: http://genesigdb.org/genesigdb/signaturedetail.jsp?signatureId=19061838-TableS7
